protein-cysteine S-palmitoyltransferase activity (GO:0019706)
Drosophila melanogaster, FlyEnrichr library GO Molecular Function 2018

Set type: genes annotated to a Gene Ontology molecular function

Genes (23):
GABPI Dnz1 CG17197 CG13029 Hip14 CG18810 CG5880 CG1407 Patsas Ykt6 CG8314 CG4483 CG4956 CG10344 app CG4676 CG17287 CG5196 CG17195 CG17196 CG5447 CG17075 CG17198
